# Anterior vertebral fusion

Organism: Homo sapiens
Source: Human Phenotype Ontology gene annotations

Genes with this phenotype in their diseases (1):
- COL2A1 (collagen type II alpha 1 chain): Kniest dysplasia (ORPHA:485, occasional)

Identifier: HP:0004557
Parent terms: is a Vertebral fusion
